GO term: urothelial cell proliferation
Species: Macaca mulatta
Database: Gene Ontology annotations
Description: The multiplication or reproduction of urothelial cells, resulting in the expansion of a cell population. Urothelial cells make up a layer of transitional epithelium in the wall of the bladder, ureter, and renal pelvis, external to the lamina propria.
Identifier: GO:0050674
Parent terms: is a epithelial cell proliferation
Aspect: biological process
Evidence codes: IEA electronic annotation

Genes annotated directly (1):
- FGF10 (fibroblast growth factor 10): involved in, IEA
